Organism: Danio rerio
Source: ZFIN single-gene phenotypes, by affected structure or process
Aspect: zebrafish anatomy

Genes whose perturbation gives this phenotype (3):
- pax4 (paired box 4): (increased amount) WT + MO1-pax4 ZDB-PUB-121220-40
- pax6b (paired box 6b): (increased amount) pax6b<sa86/sa86> ZDB-PUB-200902-4
- tm4sf4 (transmembrane 4 L six family member 4): (decreased amount) WT + MO2-tm4sf4 ZDB-PUB-110719-2

Phenotype: pancreatic epsilon cell
Ghrelin secreting cells found in the found in the exocrine pancreas.
Identifier: ZFA:0005598
Synonyms: pancreatic E cell
Parent terms: is a anatomical entity; is a ghrelin secreting cell; part of exocrine pancreas
